SLC22A18AS (Homo sapiens): relations recorded in curated interaction databases

SLC22A18AS interacts with DTX2 (IntAct/BioGRID) [PMID 32296183]; FRS3 (IntAct/BioGRID) [PMID 32296183]; HNF4A (BIND) [PMID 14988562]; INCA1 (IntAct/BioGRID) [PMID 32296183]; MTDH (BioGRID) [PMID 22199357]; NRF1 (IntAct/BioGRID) [PMID 32296183]; TTC19 (IntAct/BioGRID) [PMID 32296183].